Therapeutic Target Database, successful target

Drugs by highest clinical status
Approved: Lesinurad (modulator)
Phase 3: Dotinurad
Phase 2: URC102 (inhibitor); RDEA-684 (inhibitor); RDEA3170 (modulator); AR882
Patented: Sulfonamide derivative 11 (inhibitor); Cycloalkyl acid derivative 1 (inhibitor); 2-ethyl-3-(4-hydroxy) benzoyl benzofuran derivative 1 (inhibitor); Tihoacetate derivative 1 (inhibitor); Cycloalkyl acid derivative 2 (inhibitor); Succinamide derivative 1 (inhibitor); Benzene sulfonamide derivative 16 (inhibitor); Benzofurans derivative 1 (inhibitor); PMID27414413-Compound-Figure6right (inhibitor); Ring-fused compound 1 (inhibitor); 3-benzyloxyphenyloxoacetic acid derivative 1 (inhibitor); PMID27414413-Compound-Figure8right (inhibitor); Tetrazole acetic acid derivative 1 (inhibitor); Sulfonamide derivative 10 (inhibitor); Phenylthioacetate derivative 1 (inhibitor); Benzoic acid derivative 1 (inhibitor); Fused heterocyclic compound 12 (inhibitor); Triazole propanedioic acid derivative 1 (inhibitor)
Investigative: MORIN (inhibitor)

Function: Regulates blood urate levels. Mediates saturable urate uptake by facilitating the exchange of urate against organic anions. Required for efficient urate re-absorption in the kidney.
Class: Major facilitator
Synonyms: UNQ6453/PRO34004; Solute carrier family 22 member 12; Renal-specific transporter; RST; Organic anion transporter 4-like protein; OATL4
Gene: SLC22A12
Target: Urate anion exchanger 1 (URAT1)
